ACVRL1 (Homo sapiens): relations recorded in MSigDB transcription factor motif sets

ACVRL1 has its expression controlled by LMO2; PITX2; SPI1.